body posture wavelength increased WBPhenotype:0002296
Caenorhabditis elegans, WormEnrichr library Phenotypes WormBase 2018

Set type: genes associated with a phenotype

Genes (87):
- 21ur-13027 (ncRNA)
- 21ur-14233 (ncRNA)
- acr-2 (Acetylcholine receptor subunit beta-type acr-2)
- acr-7 (Acetylcholine receptor subunit alpha-type acr-7)
- apb-1 (AP complex subunit beta)
- C02D4.9 (ncRNA)
- C15C8.6 (Serpentine Receptor, class Z)
- C15C8.8 (uncharacterized protein)
- C29E6.8 (ncRNA)
- daf-7 (Dauer larva development regulatory growth factor daf-7)
- dnc-1 (Dynactin subunit 1;Dynein associated protein domain-containing protein)
- dop-3 (Dopamine receptor 3)
- egl-1 (Programmed cell death activator egl-1)
- egl-10 (Regulator of G-protein signaling egl-10)
- egl-13 (HMG box domain-containing protein;Transcription factor egl-13)
- egl-14
- egl-15 (Myoblast growth factor receptor egl-15;receptor protein-tyrosine kinase)
- egl-18 (Putative transcription factor egl-18)
- egl-2 (Potassium voltage-gated channel protein eag)
- egl-21 (Carboxypeptidase E)
- egl-24
- egl-32
- egl-33
- egl-36 (Potassium voltage-gated channel protein egl-36)
- egl-37
- egl-4 (cGMP-dependent protein kinase;cGMP-dependent protein kinase egl-4)
- egl-40
- egl-44 (TEA domain-containing protein;Transcription enhancer factor-like protein egl-44)
- egl-46 (Transcription factor egl-46)
- egl-47 (putative G-protein coupled receptor egl-47)
- egl-49
- egl-5 (Homeobox protein egl-5)
- egl-50
- egl-6 (G-protein coupled receptors family 1 profile domain-containing protein)
- egl-7
- ets-10 (ETS class transcription factor)
- flp-12 (FMRF-Like Peptide)
- flp-13 (SPSAVPLIRF-amide)
- flp-16 (GQTFVRF-amide)
- flp-18 (SVPGVLRF-amide 3)
- flp-20 (FMRF-Like Peptide)
- flp-21 (GLGPRPLRF-amide)
- flp-25 (FMRF-Like Peptide)
- flp-33 (FMRF-Like Peptide)
- gpa-10 (Guanine nucleotide-binding protein alpha-10 subunit)
- gpa-11 (Guanine nucleotide-binding protein alpha-11 subunit)
- gpa-13 (Guanine nucleotide-binding protein alpha-13 subunit)
- gpa-14 (Guanine nucleotide-binding protein alpha-14 subunit)
- gpa-15 (Guanine nucleotide-binding protein alpha-15 subunit)
- gpa-17 (G Protein, Alpha subunit)
- gpa-5 (Guanine nucleotide-binding protein alpha-5 subunit)
- gpa-7 (Guanine nucleotide-binding protein alpha-7 subunit)
- gpa-8 (Guanine nucleotide-binding protein alpha-8 subunit)
- gpa-9 (Guanine nucleotide-binding protein alpha-9 subunit)
- gpb-2 (Guanine nucleotide-binding protein subunit beta-2)
- ins-16 (INSulin related)
- K11G12.9 (ncRNA)
- lev-8 (AcetylCholine Receptor)
- mec-10 (Degenerin mec-10)
- mir-124 (ncRNA)
- mod-1 (Serotonin-gated chloride channel mod-1)
- nhr-95 (Nuclear Hormone Receptor family)
- nlp-14 (Neuropeptide-Like Protein)
- npr-10 (G-protein coupled receptors family 1 profile domain-containing protein)
- npr-12 (G-protein coupled receptors family 1 profile domain-containing protein)
- pkc-1 (Protein kinase C;Protein kinase C-like 1B)
- ser-1 (G-protein coupled receptors family 1 profile domain-containing protein)
- ser-2 (G-protein coupled receptors family 1 profile domain-containing protein;Tyramine receptor Ser-2)
- ser-5 (G-protein coupled receptors family 1 profile domain-containing protein)
- ser-6 (G-protein coupled receptors family 1 profile domain-containing protein)
- ser-7 (G-protein coupled receptors family 1 profile domain-containing protein)
- snf-11 (Transporter)
- sup-9 (Two pore potassium channel protein sup-9)
- T19A6.1 (PQ-loop repeat-containing protein 1)
- tbh-1 (Tyramine beta-hydroxylase)
- tdc-1 (Tyrosine decarboxylase)
- tph-1 (Biopterin-dependent aromatic amino acid hydroxylase family profile domain-containing protein)
- trpa-1 (Ion transport domain-containing protein;Transient receptor potential cation channel subfamily A member 1 homolog)
- trpa-2 (Ion_trans domain-containing protein)
- trpl-2 (Ion_trans domain-containing protein)
- tyra-3 (G-protein coupled receptors family 1 profile domain-containing protein)
- unc-108 (Ras-related protein Rab-2)
- unc-31 (Calcium-dependent secretion activator)
- unc-79 (Uncoordinated protein 79)
- unc-80 (Protein unc-80)
- unc-86 (Transcription factor unc-86)
- ZK1290.18 (ncRNA)
